Organism: Xenopus tropicalis
Source: Alliance of Genome Resources disease annotations
Further genes annotated only to more specific terms: 1638
Evidence codes: IEA electronic annotation

Associated genes (113):
- acvr2b (activin A receptor type 2B): implicated via orthology, IEA based on ACVR2B (Hsa)
- apoa1 (apolipoprotein A-I): marker via orthology, IEA based on APOA1 (Hsa)
- arrb1 (arrestin beta 1): marker via orthology, IEA based on Arrb1 (Rno)
- arrb2 (arrestin beta 2): marker via orthology, IEA based on Arrb2 (Rno)
- bad (BCL2 associated agonist of cell death): marker via orthology, IEA based on Bad (Rno)
- bag6 (BAG cochaperone 6): implicated via orthology, IEA based on BAG6 (Hsa)
- bax (BCL2-associated X protein): marker via orthology, IEA based on Bax (Rno)
- bcl2 (B-cell CLL/lymphoma 2): marker via orthology, IEA based on Bcl2 (Rno)
- bpi (bactericidal permeability increasing protein (provisional)): marker via orthology, IEA based on Lbp (Rno)
- bpi5 (bactericidal permeability increasing protein 5): marker via orthology, IEA based on Lbp (Rno)
- bpil (bactericidal permeability increasing protein like): marker via orthology, IEA based on Lbp (Rno)
- casp3.2 (caspase 3, gene 2): marker via orthology, IEA based on Casp3 (Rno)
- ccl4 (C-C motif chemokine ligand 4): marker via orthology, IEA based on CCL3 (Hsa)
- ccr2 (chemokine (C-C motif) receptor 2): marker via orthology, IEA based on CCR5 (Hsa), Ccr5 (Rno)
- cd14 (CD14 molecule): marker via orthology, IEA based on Cd14 (Rno)
- cd40 (CD40 molecule, TNF receptor superfamily member 5): marker via orthology, IEA based on CD40 (Hsa) | implicated via orthology, IEA based on CD40 (Hsa), Cd40 (Rno)
- cd40lg (CD40 ligand (TNF superfamily, member 5, hyper-IgM syndrome)): marker via orthology, IEA based on CD40LG (Hsa) | implicated via orthology, IEA based on Cd40lg (Rno)
- chrna3l (cholinergic receptor, nicotinic alpha 3 like): marker via orthology, IEA based on Chrna3 (Rno)
- chrnb4 (cholinergic receptor, nicotinic beta 4): marker via orthology, IEA based on Chrnb4 (Rno)
- col1a2 (collagen type I alpha 2): marker via orthology, IEA based on COL1A2 (Hsa)
- col3a1 (collagen, type III, alpha 1 (Ehlers-Danlos syndrome type IV, autosomal dominant)): marker via orthology, IEA based on COL3A1 (Hsa)
- csf1r (colony stimulating factor 1 receptor): implicated via orthology, IEA based on Csf1r (Rno)
- csf3 (colony stimulating factor 3): marker via orthology, IEA based on CSF3 (Hsa)
- ctla4 (cytotoxic T-lymphocyte associated protein 4): implicated via orthology, IEA based on CTLA4 (Hsa); IEA based on CTLA4 (Hsa), Ctla4 (Rno)
- cxcl10 (C-X-C motif chemokine ligand 10): marker via orthology, IEA based on CXCL10 (Hsa)
- cxcl9 (C-X-C motif chemokine ligand 9): marker via orthology, IEA based on CXCL10 (Hsa)
- cxcr2 (C-X-C motif chemokine receptor 2): marker via orthology, IEA based on Cxcr2 (Rno) | implicated via orthology, IEA based on CXCR1 (Hsa), Cxcr2 (Rno)
- dhodh (dihydroorotate dehydrogenase (quinone)): implicated via orthology, IEA based on Dhodh (Rno)
- ece1 (endothelin converting enzyme 1): implicated via orthology, IEA based on Ece1 (Rno)
- ern1 (endoplasmic reticulum to nucleus signaling 1): marker via orthology, IEA based on Ern1 (Rno)
- ezh2 (enhancer of zeste 2 polycomb repressive complex 2 subunit): implicated via orthology, IEA based on Ezh2 (Rno)
- faslg (Fas ligand): marker via orthology, IEA based on Faslg (Rno)
- fcgr1 (Fc receptor, IgG, high affinity I): implicated via orthology, IEA based on FCGR2A (Hsa)
- fcrla (high affinity immunoglobulin gamma Fc receptor I): implicated via orthology, IEA based on FCGR2A (Hsa)
- fcrlb (Fc receptor like B): implicated via orthology, IEA based on FCGR2A (Hsa)
- foxp3 (forkhead box P3): marker via orthology, IEA based on FOXP3 (Hsa)
- fto (FTO alpha-ketoglutarate dependent dioxygenase): implicated via orthology, IEA based on FTO (Hsa)
- gfer (growth factor, augmenter of liver regeneration): marker via orthology, IEA based on Gfer (Rno)
- got2 (glutamic-oxaloacetic transaminase 2): implicated via orthology, IEA based on Got2 (Rno)
- gstt1 (glutathione S-transferase theta 1): implicated via orthology, IEA based on GSTT1 (Hsa)
- hspd1 (heat shock protein family D (Hsp60) member 1): marker via orthology, IEA based on Hspd1 (Rno)
- ikbkb (inhibitor of kappa light polypeptide gene enhancer in B-cells, kinase beta): marker via orthology, IEA based on Ikbkb (Rno)
- il10 (interleukin 10): implicated via orthology, IEA based on IL10 (Hsa), Il10 (Rno)
- il18 (interleukin 18 gene 1): implicated via orthology, IEA based on Il18 (Rno)
- il18bp (interleukin 18 binding protein): implicated via orthology, IEA based on Il18bp (Rno)
- il1b (interleukin 1 beta): implicated via orthology, IEA based on IL1B (Hsa) | marker via orthology, IEA based on IL1B (Hsa)
- irak2 (interleukin 1 receptor associated kinase 2): implicated via orthology, IEA based on IRAK2 (Hsa)
- itgb3 (integrin subunit beta 3): implicated via orthology, IEA based on ITGB3 (Hsa)
- kit (KIT proto-oncogene receptor tyrosine kinase): marker via orthology, IEA based on Kit (Rno)
- lgals9 (galectin 9): implicated via orthology, IEA based on Lgals9l1 (Rno)
- LOC100485197 (mucin-2): marker via orthology, IEA based on Muc2 (Rno)
- LOC100485319 (mucin-4): marker via orthology, IEA based on Muc4 (Rno)
- LOC100485356 (mucin-2): marker via orthology, IEA based on Muc2 (Rno)
- LOC100485405 (mucin-2): marker via orthology, IEA based on Muc2 (Rno)
- LOC100485927 (toll-like receptor 2 type-2): marker via orthology, IEA based on TLR2 (Hsa), Tlr2 (Rno) | implicated via orthology, IEA based on TLR2 (Hsa)
- LOC100488536 (hepatitis A virus cellular receptor 1 homolog): marker via orthology, IEA based on HAVCR1 (Hsa), HAVCR2 (Hsa)
- LOC100489735 (matrix metalloproteinase-18): marker via orthology, IEA based on MMP3 (Hsa)
- LOC100490280 (mucin-2): marker via orthology, IEA based on Muc2 (Rno)
- LOC100491214 (matrix metalloproteinase-18): marker via orthology, IEA based on MMP3 (Hsa)
- LOC100492329 (mucin-2): marker via orthology, IEA based on Muc2 (Rno)
- LOC100494113 (mucin-2): marker via orthology, IEA based on Muc2 (Rno)
- LOC100494132 (Fc receptor-like protein 6): implicated via orthology, IEA based on FCGR2A (Hsa)
- LOC100494460 (Fc receptor-like protein 2): implicated via orthology, IEA based on FCGR2A (Hsa)
- LOC100494747 (mucin-2): marker via orthology, IEA based on Muc2 (Rno)
- LOC100496716 (interleukin-18): implicated via orthology, IEA based on Il18 (Rno)
- LOC100497756 (mucin-2): marker via orthology, IEA based on Muc2 (Rno)
- LOC100498223 (mucin-2): marker via orthology, IEA based on Muc2 (Rno)
- LOC100498375 (mucin-2): marker via orthology, IEA based on Muc2 (Rno)
- LOC101732468 (hepatitis A virus cellular receptor 1 homolog): marker via orthology, IEA based on HAVCR1 (Hsa), HAVCR2 (Hsa), Havcr2 (Rno)
- LOC105946710 (C-C motif chemokine 4 homolog): marker via orthology, IEA based on CCL3 (Hsa)
- LOC105946938 (interleukin-1 beta-like): implicated via orthology, IEA based on IL1B (Hsa) | marker via orthology, IEA based on IL1B (Hsa)
- LOC116406858 (high affinity immunoglobulin gamma Fc receptor I-like): implicated via orthology, IEA based on FCGR2A (Hsa)
- LOC116406860 (Fc receptor-like protein 3): implicated via orthology, IEA based on FCGR2A (Hsa)
- LOC116410485 (platelet glycoprotein IX-like): implicated via orthology, IEA based on GP9 (Hsa)
- lta (lymphotoxin alpha): implicated via orthology, IEA based on Lta (Rno)
- mhc1-uaa (major histocompatibility complex, class I, UA alpha chain): implicated via orthology, IEA based on HLA-B (Hsa)
- mhc1-uca (major histocompatibility complex, class 1, UC alpha chain): implicated via orthology, IEA based on HLA-B (Hsa)
- mhc2-dab (major histocompatibility complex, class II, DA beta): implicated via orthology, IEA based on RT1-Bb (Rno)
- muc2 (mucin 2, oligomeric mucus/gel-forming): marker via orthology, IEA based on Muc2 (Rno)
- muc4 (mucin 4, cell surface associated): marker via orthology, IEA based on Muc4 (Rno)
- muc4.2 (mucin 4 gene 2): marker via orthology, IEA based on Muc4 (Rno)
- myc (MYC proto-oncogene, bHLH transcription factor): implicated via orthology, IEA based on Myc (Rno)
- nfkbia (NFKB inhibitor alpha): marker via orthology, IEA based on Nfkbia (Rno)
- nos3 (nitric oxide synthase 3): marker via orthology, IEA based on Nos3 (Rno)
- nppa (natriuretic peptide A): implicated via orthology, IEA based on NPPA (Hsa)
- nr3c1 (nuclear receptor subfamily 3 group C member 1): implicated via orthology, IEA based on NR3C1 (Hsa)
- pdcd1 (programmed cell death 1): marker via orthology, IEA based on PDCD1 (Hsa)
- pdgfd (platelet derived growth factor D): marker via orthology, IEA based on Pdgfd (Rno)
- pdgfrb (platelet-derived growth factor receptor, beta polypeptide): implicated via orthology, IEA based on Pdgfrb (Rno)
- pin1 (peptidylprolyl cis/trans isomerase, NIMA-interacting 1): implicated via orthology, IEA based on Pin1 (Rno)
- plat (plasminogen activator, tissue): marker via orthology, IEA based on PLAT (Hsa)
- pou2f1 (POU class 2 homeobox 1): implicated via orthology, IEA based on nub (Dme)
- pou2f2 (POU class 2 homeobox 2): implicated via orthology, IEA based on nub (Dme)
- pou2f3 (POU class 2 homeobox 3): implicated via orthology, IEA based on nub (Dme)
- prrc2a (proline rich coiled-coil 2A): implicated via orthology, IEA based on PRRC2A (Hsa)
- rapgef3 (Rap guanine nucleotide exchange factor 3): implicated via orthology, IEA based on Rapgef3 (Rno)
- rela (RELA proto-oncogene, NF-kB subunit): marker via orthology, IEA based on Rela (Rno)
- relb (v-rel avian reticuloendotheliosis viral oncogene homolog B): implicated via orthology, IEA based on Relb (Rno)
- slc5a7 (solute carrier family 5 (sodium/choline cotransporter), member 7): marker via orthology, IEA based on Slc5a7 (Rno)
- spi1 (Spi-1 proto-oncogene): implicated via orthology, IEA based on Spi1 (Rno)
- stat4 (signal transducer and activator of transcription 4): implicated via orthology, IEA based on STAT4 (Hsa)
- tbx21 (T-box 21): marker via orthology, IEA based on Tbx21 (Rno)
- tbxa2r (thromboxane A2 receptor): implicated via orthology, IEA based on Tbxa2r (Rno)
- timd4 (T cell immunoglobulin and mucin domain containing 4): marker via orthology, IEA based on HAVCR1 (Hsa)
- tlr2 (toll like receptor 2): implicated via orthology, IEA based on TLR2 (Hsa) | marker via orthology, IEA based on TLR2 (Hsa), Tlr2 (Rno)
- tlr9 (toll like receptor 9): implicated via orthology, IEA based on TLR9 (Hsa)
- tnf (tumor necrosis factor): implicated via orthology, IEA based on Tnf (Rno) | marker via orthology, IEA based on TNF (Hsa), Tnf (Rno)
- tpmt (thiopurine S-methyltransferase): implicated via orthology, IEA based on TPMT (Hsa)
- tpo (thyroid peroxidase): implicated via orthology, IEA based on TPO (Hsa)
- traf2 (TNF receptor associated factor 2): marker via orthology, IEA based on Traf2 (Rno)
- XB5857568 (provisional ortholog of apolipoprotein A1): marker via orthology, IEA based on APOA1 (Hsa)
- XB5960289 (provisional ortholog of Fc receptor like 4): implicated via orthology, IEA based on FCGR2A (Hsa)
- xdh (xanthine dehydrogenase): implicated via orthology, IEA based on Xdh (Rno)

Disease: immune system disease
A disease of anatomical entity that is located in the immune system.
Identifier: DOID:2914
Synonyms: diseases of immune system; Immune Disease; Immune Diseases; Immune Disorder; Immune Disorders; Immune System Diseases
Parent terms: is a disease of anatomical entity; is a Immune & Inflammatory Diseases
Child terms with annotated genes: hypersensitivity reaction disease (122); immune system cancer (384); ICHAD syndrome (1); immunodysregulation with variable immunodeficiency and autoimmunity (1); graft-versus-host disease (61); hemolytic disease of the fetus (13); allergic disease (505); membranoproliferative glomerulonephritis (38); autoimmune disease (917); primary immunodeficiency disease (1100); lymphatic system disease (740); Growth Hormone Insensitivity with Immune Dysregulation (1); Thrombocytopenic Purpura (27); Immunoproliferative Disorders (499)
